Organism: Homo sapiens
Source: Rat Genome Database disease ontology annotations
Evidence codes: EXP inferred from experiment; IAGP association of genotype and phenotype; ISS sequence or structural similarity

Genes annotated directly (1):
- PRPF3 (pre-mRNA processing factor 3): EXP from CTD; IAGP from ClinVar; IAGP from OMIM; 4 more

Disease: retinitis pigmentosa 18
A retinitis pigmentosa that has material basis in mutation in the PRPF3 gene on chromosome 1q21.
Identifier: DOID:0110356
Synonyms: PRPF3-related condition; PRPF3-RELATED DISORDERS; RP18
Parent terms: is a autosomal dominant disease; is a retinitis pigmentosa
